ZSCAN12 (zinc finger and SCAN domain containing 12)
Homo sapiens, ChEA3 tissue library, all tissues

Content: genes co-expressed with the factor in samples of this tissue

Co-expressed genes (300):
TRO, ZNF382, NANOGNBP3, EXOSC6, THAP5, LAMTOR3, ZNF566, ZNF195, SCTR, ZBTB8B, TRAPPC2, THUMPD1, PGBD5, OGFOD1P1, ZNF738, AP006285.1, AP006285.2, CRYZL1, RP11-307A17.2, ASCC1, HTR1D, FFAR4, CRX, GSTA4, CTD-2542C24.2,
ZNF506, GPR155, ZNF713, SLC60A2, ZNF519, PLPPR5, AP4S1, CA5A, CHRNA7, CRPPA, MCF2L2, TCF23, UBE2V2, HCAR1, ZNF665, ACBD7, GTF2IRD2, RSPRY1, KIAA1958, TRIM73, ZBTB8A, PCDHA10, CCDC90B, ZNF674, ZNF7,
LCA5, OR7D2, RPL23AP36, CXADR, SRP9, AGO3, MARCHF6, GDAP2, EFCAB11, ZNF260, MLLT11, MKRN3, ORC4, ZNF300, PDE6A, ZNF397, SLC14A2, IZUMO2, ZNF790, ZSCAN5A, LINC02210, ZNF850, PRR3, USHBP1, ZNF793,
SCAND2P, RO60, PDE4C, ATXN7L3B, GTPBP10, MBD5, NPFFR1, SLC19A4P, MMS22L, ZNF835, PMS1, FBXL20, ZNF442, ZNF273, PCDHB13, SOX4, FNBP1L, RSPH3, ZNF226, POLR2D, ZNF264, ZNF431, ZNF814, ZNF8, TMEM41B,
SSBP2, FBXL2, KRTAP9-6, TRIM52, XRCC2, ZNF714, ZNF774, CSPG4P12, NCMAP, CBX5, WSB1, RP11-566K19.12, MIER1, TSLIG3C, MRPL42, PAAF1, ZBTB25, H3-3B, SLC35E3, HAP1, ZNF70, SH2D3A, THYN1, ZNF675, DNAJC18,
FAM221A, TUT4, FAM227A, UBXN2A, IFNL4, SPRYD4, RP11-216N14.7, YWHAQP5, RCAN3, ACTG1P9, ZNF891, CTB-167G5.6, ZNF667, RP11-74M13.4, NUDT19, ZNF681, C17orf75, RP5-1000K24.2, CTC-412M14.5, C2orf81, RUNX1T1, SRGAP3, ZNF544, TMPRSS11BNL, OLA1P2,
PDS5B, AC074019.2, CWC27, TM2D3, PGBD3, SDHAF4, SLC16A12, VN1R1, P2RX5-TAX1BP3, EPB41L4A, HINFP, PSPHP1, RP11-217O12.1, ZNF462, SUGT1, ASB3, MRLN, PSPN, ZNF283, AFG2A, TSLIG1, XPNPEP3, KRABD5, MORF4L1, C2orf92,
LYPD5, FER1L5, AC004980.9, EIF1B, AC110926.4, NOL4L, PCDHA6, SFXN2, TSTD2, RP11-15G8.1, PKD1L2, LA16C-431H6.6, ZNF430, HMGB1P28, TCEANC2, DBR1, KCTD19, ZNF233, ZNF483, CBR4, AC087163.2, RP11-44F14.1, TMEM213, ZNF280D, RP11-169L17.3,
RP11-586D19.1, OTUD6A, RP11-286N22.8, PTBP2, RPS6KA5, DUSP28, SMAD2, CTCFL, MAGED4B, SLC29A4, KLHL28, ZKSCAN7, ZNF785, TAF7, TOR1AIP2, LRRN4CL, RP11-111M22.2, SCG3, PCDHA4, CDKL5, TAF8, CHP1, LRRC49, NXPH1, ACVR2A,
DAAM1, NREP, ZNF670-ZNF695, ZKSCAN3, ACOT11, AACS, ZNF543, CADM1, RNF170, RP11-106E7.1, AC016712.1, ODAM, FRMPD1, SLC30A2, TSPAN10, MAPK1IP1L, PGBD1, RP11-345J4.5, ZNF99, ZNF789, C18orf32, MTF2, PCDHB16, RP11-2I17.1, TET1,
OLA1P3, ZNF726, DLX1, MORN4, ZNF404, GDAP1, PARP2, COX18, NDE1P2, ZNF567, PACRGL, PRLHR, RP11-153I24.5, POLI, DRC8, SMYD4, MED17, C22orf39, FAM76A, ADD2, CNKSR3, ZNF20, TSSC2, CFAP97D1, PCDHB2,
TBX6, ZNF253, RPL23AP53, FAM153CP, MTND4P30, FAAP24, RP11-50D9.4, BMPR1A, C8orf74, ZNF347, METTL2B, ZNF564, BCL11A, ZNF716, TAF9, RGPD5, ZNF626, MYEF2, ZKSCAN1, LRIG2, MPHOSPH9, PLEKHD1, ODAPH, ADGRD2, RP11-339B9.1
